Organism: Homo sapiens
Source: Harmonizome dataset Heiser et al., PNAS, 2011 Cell Line Gene Expression Profiles (part 2 of 2)
Set type: cell line
Association: gene-cell line associations by differential expression of gene across cell lines
Measurement: gene expression by microarray

Low expression, continued:
LAG3 DEAF1 CCL5 WDR5B SPTBN4 KCNAB1 RHBDL1 GP1BA LCK ZNF683 TBXT TPO CIBAR2 ARMCX6 GPR61 CD96 DCP1B TLX2 CD52 ANKRD33 RNF186 ATG9B CABP2 SCTR TMPRSS6
HNF1A SPTBN5 TREML1 CABP1 LRTM1 ADARB2 GAPDHS CYP17A1 SACK1C TIE1 ATP1B2 CA6 MYO18B HAPLN2 GPR139 CPN2 DUOX2 CHRNE CRNN NPAS4 FCAMR PPP1R14D ITIH4 TMEM130 CYP11B1
ALOX15B TNFRSF18 WNT1 LINGO4 C1QTNF2 PKLR NKX6-3 C1QL2 EPS8 EPHA8 SLC25A41 RIMS1 SMPDL3A LTBP4 CNTN2 SOAT2 GGN CIMAP1C COL1A2 MYO15A H1-7 CRYBB3 SLC39A4 DPEP1 SLA
PROK1 LENG9 ELAC1 ASTL CAPN12 METTL27 VCPIP1 ADH6 OR52I2 CCKAR CRYBA1 GPR88 SYT3 OR4S2 CCDC106 RHOXF1 C8G GCKR ATP2B2 SLC9A3 CA3 ADGRB1 WWC2 CACNA1S SCGN
SP5 SARDH GNGT1 TSPYL4 RAC3 RASD1 CCDC78 KLK15 CHRNA10 LRRC43 MAMDC4 RIPPLY2 CHRD BTNL9 SALL3 ANGPT4 PAX9 CDH22 CCDC42 KRTAP3-1 CHAT ZNRF4 NR2F2 HOXD1 HTR1B
NKX6-1 GPR12 COL20A1 SP110 CPA6 GPR119 MAPRE2 MUC7 ANGPTL7 PANX2 CCDC15 DCST1 CHRND GLI2 DACT3 PTMS KRT72 FCGR2B TRAF1 EMX1 OR4D11 HSD17B13 AICDA CASR APCS
PID1 RAB32 MKX ARMCX3 PAOX KLB FMO9P PLA1A ATP2A1 ZNF275 SPON1 PTPRT GADL1 ZP4 ZAN RD3 MYOC UROC1 OR10S1 HLX CRYBA4 COL8A2 TCF15 HAND2 GPRIN3
IMPG2 PRM1 CTNNA3 PKHD1 NXNL2 TNFRSF8 P4HA2 SLC10A6 TPPP2 CLUL1 STOML1 GPR25 OPN5 GSX2 HS3ST2 RASGRP4 ANGPT2 PGAM2 KCNA6 WFIKKN2 NOTCH4 MAOB ROPN1L RARRES2 KRT71
DMRTC2 NPC1L1 PNOC MAGEC3 LSAMP NKD2 EFEMP2 CLDN5 ZNF541 ENTPD3 ADAMTS16 INHBC LRRTM1 TSSK3 EMX2 ANKRD53 GUCA1A TLCD3B CACNA1E SLC5A8 TSHB TNNI2 GULP1 ASIP FGFRL1
PRRX1 PDE4C SPATA9 APOA1 SLC5A2 TTC9B C1QB SYNE1 GLRA3 LRRC10 LILRA4 SH2D6 TRPM1 TIMP4 SLC22A7 GPR37L1 PRDM8 DRD4 KLHL6 HDC LRIT3 SHD SCUBE1 ANKRD35 OR1J1
LNPK SIGLEC15 DERL3 HOXB5 DNAJB5 RSPO1 NEU2 ATOH8 ERAS WNT16 INSM2 CLEC4G LIN7B SLC22A3 GPX3 MSX1 ADRA2C LCT SLC12A7 KIF17 IL16 MYH11 PACRG DPP6 SLC35E4
PRLH BBS10 FASLG SIGLEC1 LYL1 PCDH10 SFTPB CA4 CHST1 MYEF2 CST9 LHX8 ZMYND10 MMEL1 ARHGAP20 PRDM13 CLDN11 COL27A1 CST5 NAGS ASB2 JPH1 ADAMTS15 GRIN3A TBX10
DOK6 EXOC3L2 RGS11 CYP46A1 NTNG2 FGF1 RTP1 HRH2 SCN4B TG AMH LMX1A PODN SFRP4 ZHX3 TIPE2 COL5A1 HTRA4 UTF1 KLF10 DACT2 DRC5 PPL PON2 LUZP4
RPL3L SLC2A13 ADRA1D PSD COL9A3 C5AR1 PRG3 UNC5D SAMD11 CEND1 ASB8 MCHR2 SPATA3 DLEC1 LMCD1 NINJ2 ANKS4B LIME1 SLC22A14 CDK5R2 FGF20 GALC BATF2 ST8SIA5 SLC7A10
COL4A3 PEX11G SLC35E3 PDGFRB TRAM1L1 FADS6 NID1 LY6H ACTRT1 SPACA1 ZDHHC19 CD300LG SLC26A7 ADH4 CACNA1H UAP1L1 RPRML NR1I3 TAL1 CHD5 ISLR2 HDGFL1 ADGRG5 COL1A1 MYRIP
SLC16A9 PHOX2A SCRN3 HOXD3 FFAR1 SLC6A4 AQP8 FSCN3 FZD10 PCSK4 TCTN2 PCDHA1 AGXT LOXL1 CACNA1B NTRK1 TCN2 LZTS1 MIS12 FEV CCDC88B NEGR1 CSMD2 GSG1L RXFP3
FOXE1 CHIT1 CRLF1 NOXO1 STK32B ELN CRMP1 SDK2 TMEM185B FAHD1 TACR3 UMOD EID1 OTOF KLHL34 PAPPA2 MAPK15 ARHGAP9 GLI1 SLC13A2 CD48 CD5L CHRNG COLQ BARHL1
KCNS3 CIITA MYOM2 KHDRBS3 ADAMTS9 NUDT9 CSNK1G1 TMEM95 APOL5 TCEAL8 NAIP GPSM3 TRPM5 CLEC11A PXMP4 PKD2L1 GDPD2 NR1H4 SYN2 KISS1 OR52N1 ECEL1 PURG XRCC3 HMGCS1
WNT3A GRP GP9 HCN2 TNMD NECAP1 CTSG DIRC1 NLRP13 SPMAP2 ATXN7L1 TNFRSF4 SMCR5 INSM1 DMRT1 TNNI1 ADCY5 SFTPD DIAPH2 CYP2E1 OR3A2 CCND2 GABRR1 ZBTB26 PMP2
DRD2 CIB1 PABIR1 VSX1 CCKBR SYT6 SLC5A10 HOXD4 HOXD8 KALRN COL2A1 NRXN2 AADACL2 MASP2 CEBPE SPATC1 ANKRD37 SH3BGRL DLGAP2 MTNR1B SMUG1 OCA2 ERC2 GZMM OPLAH
CCL14 CLEC4A GDF7 CLDN19 TMEM158 IL6R TMEM174 KIRREL2 CREG2 MEGF11 NKPD1 SLC16A8 H3-4 DSCAML1 CA10 LRRC2 OR8D2 ZNF517 DMRTB1 ADGRA1 A1BG TBX6 INMT WFDC5 NTSR2
CACNA1C KIF3B KRT78 TXLNB FOXG1 GPHA2 TNNC2 GIMAP5 NXPH1 UBE3C MATN4 CRB1 TSPAN31 MYBPH ACVRL1 GYPC SCN7A DLGAP1 PLCH2 ZNF512B AIF1 OR2C1 GUCY2F NR2E3 HTRA3
NKG7 SYNGR3 CPXM2 LRRC7 FAM81B ENPP6 NOX3 PRIMA1 OR52H1 GABRA4 COL22A1 GPR20 HRC FCRL3 FGF23 CHST13 ADRA2A HTR1A GIPC2 GNAT2 F7 SLC6A18 NLRC4 WBP2NL PTPN5
LRP2 ARRDC4 LAT VNN3P ABCC12 LARGE1 MAN1B1 TNFRSF1B ASGR2 OSR1 SFXN3 WDR86 SSTR2 FNDC8 CAPN11 KIF12 KCNH6 FBXL8 NKX2-3 SST NYX DUOX1 KCNQ2 AEBP1 KCNK17
NTF3 TRPC3 AMBP H1-9P MRGPRD POU3F2 JPH4 UPK3A MGAT5B THEM5 CNTNAP2 MMP11 NOX5 ZAP70 CARTPT GPR62 SPATA6 C1QTNF5 SPOCK3 KIF9 ADAMTS6 HSPA12A PTGIR ACSL6 PYY2
RBP2 FGD5 FOXB1 GDF5 SCARA5 HEPH RUFY4 OR10T2 PARP11 C3AR1 KCTD17 SLC6A7 EMILIN1 ABCC8 SCARF2 GFRA4 HPN EDA POU2AF1 EDAR GABRD ACHE LHX3 ASB10 TCL1A
DGKG NELL2 POMC LOXHD1 CSMD1 KCNH2 PAPLN THPO UBQLN3 NPPB KCNK18 DPT TFR2 ZP1 KCNG2 TRIM67 FAM47B ADAMTS2 MPP4 ATP2B3 MAP1LC3A FXYD2 FGF9 TMPRSS9 LBX2
HSD17B3 STX1B BARHL2 OXER1 MAF LCE1A PRDM16 ALPL STON2 HHIP NRIP2 TMIE KCNJ9 GABBR2 OR52E8 PRSS35 MATN1 RHAG SLC22A11 RAB21 MRO CTNNA2 SLC13A5 DLL4 PGLYRP3
TRIM55 PLXNC1 SH3GL2 LEP GPT PNLDC1 CORIN HOXD12 PRAMEF10 LIN28B MAEA XPNPEP2 BEX1 IL3 OR51B6 RAB36 FZD8 PYDC1 LMOD3 CYP11B2 SERPINA4 LDB3 TMEM132D KCNJ15 CAMKK1
AMT CYP27B1 OR6V1 TCAP PDE4D SHH COLEC11 WNT9B GRIK4 PRKCG MNS1 ASB4 NHERF4 PITX2 SLC24A5 TLX1 ABCB4 SOX30 MT3 PHACTR3 BRSK2 STX2 ST6GALNAC1 RTP3 GPR162
SAG OR52B4 DDI1 HGFAC TAF7 FAM43B CUEDC1 WDR87 BAIAP3 PANX1 PYCR3 FBXL22 PRPH2 CD2BP2 QRFP COL8A1 XYLT1 CAPN9 TNFSF13B SLC8A1 LRRC4C ANKK1 FOXC2 ABI3 HTR3E
IRX4 OTOR NPPA CD247 CNTN6 ACRBP RGS7 PMM2 CPNE4 ADCYAP1 GALNT14 SDK1 IGFALS OR8B12 CHGA EPM2AIP1 GNRH2 G6PC2 MMP25 IGHD SIGLEC12 RAMP1 HSPA12B STAB1 OTOP1
PNPLA7 AQP6 INTS6L DNAH5 SOHLH2 ELMO1 KNDC1 GATA1 MAGEF1 ADAD2 ARNT2 CACNA1G R3HDML CD164L2 CLEC3B SAMD14 ISG15 ZNF214 CTNNA1 OR10V1 HCN1 PROP1 NUDT18 KCNA5 KCNH8
PCDH8 ESRRB CD7 WNT3 VSIG4 GPR78 GUCY2D NGB FRMD1 VEGFC DEF6 SLC6A3 ALDOB LRRC3B SHANK1 ATP8A2 HS3ST4 CRYBB1 SULT4A1 GRM1 ENTPD2 HNF4G KLRB1 CPA1 B3GAT1
AOX1 SLC22A6 SLC44A4 CCDC13 LRRTM3 ZBTB43 RPE65 KCNH4 HSF4 MMP19 GJB7 KLK14 KCNB2 SLC22A8 XPC KLHL14 OTOP2 IGSF21 HIPK4 OLFM1 CPZ FCN2 MRGPRF FBXL16 PPEF2
RRAD SLC34A1 OR13C9 DGKI ADAM8 ATG7 SLC38A5 EDN3 GPR153 NPFFR2 GAS2L2 GBF1 FGF5 GALNT17 FGF19 CD163L1 GHRL PAX1 SULT1C4 HTR6 GP2 TFF1 OPRD1 VWF OR52W1
TSPAN32 HAAO ITGA11 SNN ZNF474 MYO1F PKD1L1 LDB2 GATA5 GCM2 FKBP10 SLC22A10 SLC17A4 VIT OR2G2 GALNT12 ATP8B3 COL6A1 RPH3A MADCAM1 GRID1 LYPD2 PFKM COL6A2 CYB5R3
ACTN2 PPP1R14A CACNG1 IL17B GALNT8 HK3 CREB5 SLAMF9 VWA3B NPSR1 GFRA1 PNMA3 KEL ROBO3 RNASE4 NPHS2 EXOSC6 AFF3 MAST4 KRT35 TMEM59L UBR5 AASS HTR3C DKK3
RASL12 GALR2 RAB39B ARHGAP15 TMEM132E LELP1 COL3A1 PNMA1 ICAM2 WFDC1 PLD4 CD300C OR13J1 CTHRC1 ATOX1 FGF6 GNB3 BDKRB2 PRAM1 LDLRAD1 SLIT3 KRTAP12-1 PRG4 UNKL NAP1L3
FCRLA CCNP FGD2 DOK2 ARMCX4 CD160 HPSE2 PHYHIPL SLC25A34 APBB3 OR51B2 CNTFR CNTNAP4 GPRC5C SIGLEC6 MLN PDE6B ACAN CROT LOXL4 BBC3 DYNC1I1 ADGRD2 COMP ADAMTS12
GBP7 NOXA1 CLDND2 PTPN1 TMPRSS11A KCNK16 IRX1 PAH GP5 CD38 VWCE EFCAB6 MORN1 OTULINL MPO EVC2 CACNA2D4 AMPH RPRM EBF1 DOK7 COL4A4 NEO1 COPS9 ARSF
PLEKHB2 KCNS2 CADM3 VAV2 LRRC14 CCDC74A NIBAN3 NOS1 GSX1 MEX3B COL16A1 ADAMTSL1 XG SEPTIN1 TMEM86B PLTP CRYM LMO3 ZAR1 MIXL1 CMBL BOLL DHRS7 PCDH12 LCE2B
XYLB TMEM108 FBXL2 VSIG2 RDH13 NPAS3 DHDH SCAF1 NPY2R PPM1K FGFBP3 CCL27 GPR148 CFAP184 ACADL PABPC5 LONRF2 DLX4 KLF4 PDIA2 AIRE UBAP2 CYFIP2 IGF2BP1 C1QTNF8
IL17D ESPNL SLC4A9 CAMK2A ERBIN NLRP8 ADH1B SLC13A4 TTLL10 GPR68 CYBB IL13 COBL PRSS36 PRR18 TSPAN12 MIOX ADGRF3 VWC2 HEYL COX6A2 NPPC ANTXR2 P2RX1 TKTL2
GFI1B SOX17 SLC27A6 ZBP1 SOX10 TRPV2 CCN6 DACT1 SLC36A2 TGM7 ITGAX CDH23 PLCB4 SPRR1A SYNPO PIWIL2 KCNH3 PI16 ACTN3 SLC6A13 SLC22A13 MTDH CDX4 ALK OTOS
TMED3 GNS OR1Q1 ATP6V1H SLC11A1 METRN WNT9A MAPK11 PDK2 FCRL6 HEY2 LRRTM4 MGAM GDAP1L1 FLT4 HSPA6 GRPR SH2D3C ACTA1 TRBC1 APH1B FGF4 PKNOX2 AVIL XPNPEP3
OR1N1 IL21R BAIAP2L2 ABTB1 CAMK1 CEACAM21 SFTPC SCRT2 SLITRK5 GALNT5 CPNE7 FPR1 C8A C1QA C8B MAGEA10 FBN3 F2RL3 TEX28P1 IFNK VENTX POU3F1 SYT13 LGI2 FCER2
DNAH7 AGR3 SLC60A1 SLC7A13 LAMB4 KCNF1 TRERF1 ZBTB6 ZNF703 CLEC14A EPDR1 OR6K2 DGKB FOXD2 TCN1 NRGN CYTL1 PIK3R5 SMAD9 ARFGAP1 NEUROG3 OSBPL7 GUCY2C RBM43 VN1R5
BEGAIN GNAI2 ZCCHC13 PRRT2 ABO PHYHD1 RRAS RAB37 BPNT2 ADAMTS14 SLC22A9 TTYH2 ZFPM1 AGXT2 MUC17 GBP5 TUBA4A SIX6 OR6S1 NDFIP1 PHF21B GPRASP1 GREM2 SIGLEC10 USH1G
CSNK1A1L ADAM23 GABRA5 PSTPIP1 ZNF597 BHMT GPR173 MYOZ3 OR2A14 CHST10 IGSF1 LSP1 NLRC3 TRIM46 B3GNT8 SGCA ZNF618 CD276 MPG ELAVL2 MYCNOS KRTAP6-2 P2RX3 FCMR ISG20
LEF1 MYADM FBN2 ZNF80 APCDD1L PADI4 ABHD2 IFI6 NLRP3 OR1I1 ZBTB32 SLC35A4 BCL6B ONECUT1 NPTN HECW1 DMBX1 RBMXL2 ST18 IHH SPATA17 RBPJL CTTNBP2 AGTR1 PCYT1A
OR9K2 SGIP1 ANKS6 IGLV3-25 RFLNA KY OR4K14 ABCA13 SYT5 KRTAP12-4 HOXB1 UGT3A2 CILP NAALAD2 SLCO5A1 MRE11 FBXL7 LYSMD4 PGR ATF5 ATP10A GRM7 CHGB ERBB4 PTPRN2
GABRB3 C4BPB ABCC1 GMPR SSTR4 ADORA3 ATP12A PPP2R2C BACH2 BLOC1S3 TMC3 TNFRSF13B ENAM GNAT1 SLCO4C1 CDH13 IGHA1 MT4 PARP8 MYL3 GPR174 GPR63 ATCAY SLC10A1 POU6F2
EMID1 CHRNB2 FOXE3 FZR1 PNCK OR51E2 SEPTIN5 PDPN CCDC70 BCL2L1 IGFBP7 LRRC52 HYAL1 YIPF5 RGS8 DMBT1 PPP1R1A GPR155 OR51E1 HPS4 HOXD11 CIB3 CYP21A2 GRIA1 EFHB
IGHM HPR ZNF546 OIT3 FIBCD1 PAX4 SCN10A USHBP1 NCR1 MCTP1 LEAP2 GPR3 FAM124B OR8B8 CAMK4 TNIK OR11H4 CNTNAP5 SACK1E ENTPD7 TH OASL HS3ST3B1 LCN9 FOXF1
YWHAG OR10Q1 SAFB2 BDNF CST3 SPART TDRD1 GPM6A SEC24D PCYOX1L KCNJ14 PNPLA4 ADAMTS8 GNAI1 ACTL7B CCN5 ARF3 FKBP11 NR0B1 NKX2-1 OSBPL6 CACNA1F ACRV1 MLC1 ENO3
ARHGAP1 CYP4F8 RBM5 KCNJ10 COQ4 KCNK12 LBX1 PADI6 DSEL HSH2D RP1 CACNA1I GPM6B TBX22 MSC CYP2C19 GRIK5 COPZ1 RGS12 CASC2 NLRP1 UBQLNL IGLV3-10 ASTN2 LAMA1
TNK2 ZNFX1 CPXM1 FOXN4 TMSB4Y PPP1R16B PLEKHN1 FMOD SPRR4 DNASE1L2 C1QL1 LRRTM2 MXD4 SPAM1 GPA33 CA12 TMEM121 RGS14 OR52K2 TMPRSS11B CHST2 IL12RB1 NLRP14 ZFHX4 CST4
TRIM32 ZNF70 OR2T12 ABCB11 TGFB1I1 OR5D14 ESRRG OR5AK2 TREM2 SPAG6 BMPER FCRL4 GPR50 EHHADH IL31RA DHFR2 KRT77 NCR2 ZNF560 SLC4A1 ITIH1 NLRP7 PCBP4 VILL CAMK2N2
ZNF79 DES XCR1 IL19 CBLN4 SCGB1D2 VIPR2 IL13RA2 IGLV1-47 LYPD4 WFDC10A TDH PRDM5 CA14 WDR73 TMEM131L MYOD1 TREML2 SPEF1 NKX2-8 ADAMTS19 ELAPOR2 RUSC1 TBX3 TNFSF11
FGF12 NRSN1 TMPRSS5 SPIB GIMAP7 TMEM82 IGSF22 OR7D4 NOL4 COL6A3 PIP5KL1 APOD CTAG2 NUDT10 CFAP92 PDLIM4 ABCB6 C1QC ATP1A4 CBFA2T3 EPS8L3 AHSG PTPRCAP GRM5 GLYATL1
GRIK3 BCL7C GCNT1 SPNS1 EYA4 SORCS3 GPD1 DNAJC14 EML1 OR2T8 HSPA4L PIK3IP1 PRR7 BLK IKZF1 SPINK6 ALDH1L1 OR6B1 KCTD16 TCERG1L FOXP2 PWP1 KRTAP10-1 INSRR CHRM2
NLGN1 GALNT9 MAGEB10 UBC DZIP1L HOXC8 HEBP1 COL25A1 FOXD3 LRRC25 SEMA4G ADAMTS1 SYNPR KCNE4 KLHL9 ZNF536 VCAN ABTB3 PDE1B RFTN1 ABCC6 EPB41L3 KRTCAP3 RTP2 ARHGEF15
NEK6 IGFBP1 SLC26A3 CCDC191 TARS3 MGAT2 SEC24B LHX6 GARNL3 SEMA6D CDH15 ABCA9 DTX1 MMP9 MBL2 GNPTG KCNV1 TBX5 KLRD1 KIRREL3 KLHL17 COL11A1 LY6G6D IFI44L SOX8
CD3E SMTN SH2D1B UNC5CL SRPK3 SLC17A1 DECR1 CUBN GPC1 KCNJ12 TMCC3 OTX1 EPO SLC26A8 BRDT ALDH8A1 FLT3LG CACNA2D3 MFAP2 ARL10 CST2 COL19A1 THSD4 MDS2 BEX2
CDH6 HCRT TMEM184B RIT2 TM4SF19 PIGS RBM20 GRID2 PLA2G2D EGFL6 FOXL1 CCDC141 TM9SF4 CSMD3 FAM3D ESM1 HSD17B14 SLC3A1 LHX9 TULP3 XKR5 MEFV NR5A1 CD274 KCNMA1
WNT7A GLYAT LMBR1L ACTL6B TRGV3 HIRIP3 SLC5A7 SH2D1A SPOCD1 TMEM119 CNNM1 CDH4 PTCRA SMTNL2 CD63 NRXN3 BCAS4 TP53I13 PGBD4 SFRP2 SCG2 ZNF213 OR2T35 NRG1 ICAM5
DDIT4L OPCML CHRNA4 ECM1 PDE11A HS3ST3A1 EEF1A2 TNR PTPRE VPS37D ACTC1 LRFN2 TTLL11 TNFRSF13C LRSAM1 COL5A3 RHBG KRT24 TPH1 KLF2 LDHD CTNND2 CRB2 POSTN ANKDD1A
A4GALT ZNF114 CEP126 WNT5A HRH3 FSTL4 GIPR SLC25A22 STEAP2 DNAH9 DCN ARL14 MMP12 HMGCS2 AFF2 GALM PDE3A CD74 DIS3 SMPD1 CAPRIN2 WSCD1 ST3GAL6 PPARGC1B OTC
ENTHD1 SCN3A KRTAP23-1 CYP2W1 PAX5 SERPINA6 APOE KLF1 RTBDN SYT1 TAC1 MOV10L1 NCAM1 APC2 SPRR2A TIGD1 TAL2 CLDN12 SART3 TNFRSF19 ADAMTSL3 DPYSL3 ARID1A CD226 TACR2
HNF4A C1QL4 RNF150 BDKRB1 CHN1 PCDHB12 MTMR8 KLHDC9 GPR142 MMP17 ENPP1 CACNA1A PHOSPHO1 POU4F2 HELZ LHFPL4 GPR45 RORA HMGA2 SEMA3C CKMT2 DPEP2 GALR1 FFAR2 ADRB3
IRS1 DCT APOBEC2 UTP3 CDH11 HOXB8 CCL2 TSLP DLX6 IRF8 JAZF1 KCNN1 SLC12A1 CD8A RAB3C BMPR1B ZIM3 CYLC2 BEX4 GPR171 PRPF31 LHX1 SDC4 CLCNKB ABCG8
VGF DRC9 SOST HLA-DRB1 ADCY2 NPFF ABCA2 ADIPOR2 SLC12A5 CHST8 NUCB1 KIFC2 LUM ARHGAP42 TNFRSF9 CIRBP TAC4 STK38L CRTAC1 PHOX2B SYCP3 TRPM3 NOVA1 TRUB2 MAN2B2
LRRC4B GRM6 MMP28 KREMEN2 INS LAIR1 CREB3L3 ANK2 OXT SOX3 ADAM32 ZNF575 KIFAP3 FLNC SLAIN1 CLCN1 SLA2 RASGRP3 PTPN7 CLEC4D APOL2 FKBP7 FAH SALL4 DRC2
LIPE AGT ATP1A2 SPAG4 LRRC34 AGPAT4 TMEM143 MASP1 MOS HAS2 CCDC26 EDA2R GAD1 ARL4D AZU1 HSPB6 GNG4 ADAM19 HLA-DPB1 PTPRB HOXB13 CTXN1 HTR1E TMEM106A CCL11
ITGA4 OR51F1 WHRN PLCB1 SCN8A POFUT1 CA8 ARMCX2 PAGE4 KRT3 GCK PAX8 RTN1 PWWP3B SLIT2 PRKD1 LRRN1 KLHDC7A NAP1L2 ARHGAP17 IFIT1 ZNF646 HAGHL BMX KCNMB2
CHRNA1 RNASE7 FCN3 ZBTB20 ATP8A1 WSB1 THBS2 DRC3 KCNH1 CCBE1 CCDC116 NMUR1 ST6GAL2 COX6B2 NCF2 WAS PNMA6A SCUBE2 ASB17 PARVB GSTO2 TBX2 RAPGEF2 NTNG1 CSTF2T
ZEB2 TRIM52 GPRASP2 APBB1 SLC37A2 ADGRL3 COL17A1 ZNF365 FCRL1 TMEM107 CELSR3 ODAD2 SLC6A10P CACNB4 DLL1 FXYD1 DNAH3 KLRC3 MYO3B CDC20B TPH2 SPSB4 NPR3 ABCB1 TM4SF5
TMIGD2 SLAMF6 CADM1 SCARF1 CLTC MAPK10 TMEM47 APBA2 TGM3 TLL1 ENPP2 DEFB118 COL9A1 TNFRSF25 TEF IRAG1 OR8H1 TBC1D19 SIGLEC5 ITIH3 CALCOCO1 TMEM63C IL12RB2 GUCY1A2 ZFHX3
LMAN2L FUT4 UPP2 OR52B6 SLC18A3 BNC1 TGM2 SPATA12 SFRP5 IFIT2 GEM OR2A12 SLCO6A1 PDZRN3 PYHIN1 VEGFD MYOG PTPRR RYR2 NDRG4 MPV17L FGF13 TFPI2 BTG2 NEUROD4
GNRHR2 FCN1 BRSK1 OGA HPX TIGD4 CARD11 FOXD4L1 LIPC FBRS ADGRG2 CDYL2 PTPRZ1 ZNF655 TPCN2 MICAL2 VAX1 DTNA NECTIN3 ENPP7 IFI27 GDF9 SLC44A5 SORBS2 SLC39A6
CNTN1 SOX21 ASB16 HSPB8 DIO1 OR51Q1 PBXIP1 GPR15 FCHO1 PCDH17 AR MRGPRX2 TNFAIP8 ADAM33 NOG TTLL6 IYD ENPP3 C1QTNF4 CBLIF CSRP3 DIO3 CCN3 NUFIP2 EVC
GRK7 DLG2 WDR17 B4GALNT1 ZMAT1 SYT9 FBN1 MYL9 LAYN CASQ2 LCE2D GUCY1B2 AQP1 TMEM89 SPATA18 GPR19 STN1 SEMA5A GPR132 PDGFRL RRH RENBP IL24 DCLK1 GBX2
MAN2C1 TMEM67 GHR SFI1 SLC6A15 GAL3ST2 PYGO1 TMED2 ADGRG7 COPZ2 LMLN TRIM36 WDR72 PPFIA3 OR2L3 GOLT1A CGREF1 HNF1B COL4A1 ADGRV1 DNAAF11 BASP1 KCNIP2 CAMKV GRK4
IFI16 SERPINI1 NCAM2 SLC17A7 FBXO15 TAFA5 MYL2 ACSM1 IFI44 RAB26 ATP8B2 PCP4 PDE6G TWIST1 RNF128 PDGFD SEMA6A FAT4 MMP16 PON3 PLVAP NNMT TFF3 FABP4 TMEM176A
GPC3 CREB3L1 VHLL CSRP2 ATP2A3 MSRB3 POF1B ARMCX1 NAV3 PRR16 CACNA2D1 CDH2 GJB1 PDE3B ABCC11 ADAM12 MXRA5 PLA2G4A PTX3 RAX STEAP1 CACNG4 GALNT13 PIK3C2G BCAS1
DACH1 MAP1A

Gene list: MDAMB468
